Organism: Schizosaccharomyces pombe
Source: Gene Ontology annotations
Aspect: molecular function
Evidence codes: IBA biological aspect of ancestor; IDA direct assay; IEA electronic annotation

Genes annotated directly (1):
- idi1: enables, IDA PMID:7744766; IEA; IBA

GO term: isopentenyl-diphosphate delta-isomerase activity
Catalysis of the reaction: isopentenyl diphosphate = dimethylallyl diphosphate.
Identifier: GO:0004452
Synonyms: isopentenyl-diphosphate D-isomerase activity
Parent terms: is a intramolecular oxidoreductase activity, transposing C=C bonds
